# terminal bronchiole

Organism: Mus musculus
Source: Alliance of Genome Resources curated wild-type expression
Aspect: anatomical structure

Genes expressed here (5):
- Atp1a1 (ATPase, Na+/K+ transporting, alpha 1 polypeptide): (TS27, RNA in situ) PMID:7573462
- Hoxb5 (homeobox B5): (TS24, immunohistochemistry) PMID:9450632; (TS27, immunohistochemistry) PMID:9450632
- Nrp1 (neuropilin 1): (TS25, RNA in situ) PMID:11442635
- Sema3a (sema domain, immunoglobulin domain (Ig), short basic domain, secreted, (semaphorin) 3A): (TS25, RNA in situ) PMID:11442635
- Thbs3 (thrombospondin 3): (TS26, RNA in situ) PMID:8400410

Further genes annotated to more specific terms (8):
Sod1, Hmgn2, Scgb1a1, Dlk1, Fbn2, Cep164, Nkx2-9, Kcnj13

Identifier: EMAPA:36282
Parent terms: is a bronchiole
Child terms with annotated genes: terminal bronchiole epithelium (10)
